# abdominal 11 anal tuft

Organism: Drosophila melanogaster
Source: FlyBase phenotype annotations (phenotypic class, or the anatomical structure affected)

Small group of densely packed denticles located at the most ventral point of larval abdominal segment 11, and flanked by the anal sense organs (caudal sense organs).

Genes whose perturbation gives this phenotype (3):
- Raf (Raf oncogene): Raf<11> PMID:8626025
- tor (torso): tor<rv66> (embryonic stage) PMID:8458578
- tsl (torso-like): tsl<604> PMID:8107870

Identifier: FBbt:00002951
Parent terms: is a embryonic/larval abdominal 11 sensillum; is a external sensillum
